microRNA set: Aicda
Species: Mus musculus
Database: miEAA, TransmiR Transcription factors precursor

microRNAs (24):
mmu-mir-1843a, mmu-mir-1930, mmu-mir-210, mmu-mir-3068, mmu-mir-3091, mmu-mir-30d, mmu-mir-3473g, mmu-mir-3535, mmu-mir-423, mmu-mir-5627, mmu-mir-6236, mmu-mir-6374, mmu-mir-6905, mmu-mir-6933, mmu-mir-6955, mmu-mir-6967-2, mmu-mir-697, mmu-mir-6984, mmu-mir-7002, mmu-mir-7029, mmu-mir-7035, mmu-mir-7065, mmu-mir-7069, mmu-mir-7084
